LYG2 (Homo sapiens): relations recorded in curated interaction databases

LYG2 interacts with ACTB (BioGRID) [PMID 33961781]; ANXA9 (BioGRID) [PMID 33961781]; APIP (IntAct/BioGRID) [PMID 26186194, 28514442, 33961781]; BIRC2 (IntAct/BioGRID) [PMID 28514442, 33961781]; CAPZA2 (BioGRID) [PMID 33961781]; COL4A2 (IntAct/BioGRID) [PMID 28514442, 33961781]; CPLX3 (IntAct/BioGRID) [PMID 28514442, 33961781]; CSGALNACT1 (BioGRID) [PMID 33961781]; CXorf66 (BioGRID) [PMID 33961781]; DOLPP1 (IntAct/BioGRID) [PMID 26186194, 28514442, 33961781]; DTNBP1 (BioGRID) [PMID 33961781]; DUSP14 (BioGRID) [PMID 33961781]; FBXL4 (IntAct/BioGRID) [PMID 28514442, 33961781]; FOS (BioGRID) [PMID 33961781]; H2BC21 (IntAct/BioGRID) [PMID 30021884]; HEPN1 (BioGRID) [PMID 33961781]; IFT43 (BioGRID) [PMID 33961781]; IL31RA (IntAct/BioGRID) [PMID 28514442, 33961781]; IQUB (BioGRID) [PMID 33961781]; KDELR2 (BioGRID) [PMID 33961781]; KIF3A (IntAct/BioGRID) [PMID 28514442, 33961781]; LACC1 (IntAct/BioGRID) [PMID 28514442, 33961781]; LAIR2 (BioGRID) [PMID 33961781]; LRCH1 (BioGRID) [PMID 33961781]; MRPL38 (IntAct/BioGRID) [PMID 28514442, 33961781].
LYG2 interacts with NID2 (IntAct/BioGRID) [PMID 28514442, 33961781]; NPSR1 (BioGRID) [PMID 33961781]; NSMAF (IntAct/BioGRID) [PMID 28514442, 33961781]; OAZ3 (IntAct/BioGRID) [PMID 28514442, 33961781]; PEMT (BioGRID) [PMID 33961781]; PLD5 (BioGRID) [PMID 33961781]; PLOD3 (BioGRID) [PMID 33961781]; PNMA2 (BioGRID) [PMID 33961781]; POLG2 (BioGRID) [PMID 33961781]; PPP2R2D (IntAct/BioGRID) [PMID 28514442, 33961781]; PTDSS1 (BioGRID) [PMID 33961781]; PYHIN1 (IntAct/BioGRID) [PMID 26186194, 28514442, 33961781]; RAB11B (IntAct/BioGRID) [PMID 26186194, 28514442]; RDH13 (BioGRID) [PMID 33961781]; RNF123 (BioGRID) [PMID 29676528]; RPN2 (IntAct/BioGRID) [PMID 28514442, 33961781]; SEMG2 (IntAct/BioGRID) [PMID 28514442, 33961781]; SETDB2 (IntAct/BioGRID) [PMID 28514442, 33961781]; SGIP1 (BioGRID) [PMID 33961781]; SGO2 (IntAct/BioGRID) [PMID 26186194, 28514442, 33961781]; SPATA20 (IntAct/BioGRID) [PMID 28514442, 33961781]; SRMS (BioGRID) [PMID 33961781]; TEPSIN (IntAct/BioGRID) [PMID 32296183]; TEX35 (IntAct/BioGRID) [PMID 26186194, 28514442, 33961781]; TRAF2 (IntAct/BioGRID) [PMID 28514442, 33961781].
LYG2 interacts with VIPAS39 (IntAct/BioGRID) [PMID 28514442, 33961781]; VPS33B (IntAct/BioGRID) [PMID 28514442, 33961781]; YIF1B (BioGRID) [PMID 33961781]; ZER1 (IntAct/BioGRID) [PMID 28514442, 33961781]; ZMAT4 (IntAct/BioGRID) [PMID 28514442, 33961781].